Organism: Caenorhabditis elegans
Source: WormEnrichr library Phenotypes WormBase 2018
Set type: genes associated with a phenotype

Genes (25):
egrh-1, ani-2, ifet-1, nud-1, gld-2, lin-41, arf-1, cyk-7, oops-1, mett-10, snr-1, arf-5, nstp-4, hst-1, ccf-1, pod-1, wee-1.3, larp-1, gck-1, let-502, snr-6, pab-1, let-60, ccm-3, tln-1

Gene list: oocyte accumulation WBPhenotype:0001668
